Compounds and their targets, Probes & Drugs
Organism: Homo sapiens

Prodigiosin: PTPA (biochemical pActivity 5.06)
PD193600: PTPA (inhibitor; covalent)
PD242702: PTPN1 (biochemical pActivity 4.0)
Quercetin-3'-O-glucoside: PTPN1 (biochemical pActivity 4.0); ACHE (biochemical pActivity 4.05)
Amiodarone impurity E: PTPN1 (biochemical pActivity 4.15); EYA3 (biochemical pActivity 4.82)
GLABRONE: PTPN1 (biochemical pActivity 4.18)
ATRANORIN: PTPN1 (biochemical pActivity 4.2); PTGES (biochemical pActivity 5.94); CYP3A4 (biochemical pActivity 4.9)
PD130981: PTPN1 (biochemical pActivity 4.22); DPP4 (biochemical pActivity 8.3)
GLYCYRRHISOFLAVONE: PTPN1 (biochemical pActivity 4.23)
NARIRUTIN: PTPN1 (biochemical pActivity 4.25)
Licoflavone A: PTPN1 (biochemical pActivity 4.26)
PD243606: PTPN1 (biochemical pActivity 4.26)
Cryptochlorogenic acid: PTPN1 (biochemical pActivity 4.36); AKR1B1 (biochemical pActivity 4.66)
PD005525: PTPN1 (biochemical pActivity 4.37)
Licochalcone C: PTPN1 (biochemical pActivity 4.38)
ALPINUMISOFLAVONE: PTPN1 (biochemical pActivity 4.38); MAOA (biochemical pActivity 4.59); MAOB (biochemical pActivity 4.59)
BPDA2: PTPN1 (biochemical pActivity 4.39); PTPN11 (biochemical pActivity 7.02); PTPN6 (biochemical pActivity 4.48)
Luteolin 7-O-glucuronide: PTPN1 (biochemical pActivity 4.42); ACHE (biochemical pActivity 4.05)
PINOCEMBRIN: PTPN1 (biochemical pActivity 4.43); PIM1 (biochemical pActivity 4.22)
Yamogenin: PTPN1 (biochemical pActivity 4.44)
CYNARIN: PTPN1 (biochemical pActivity 4.45)
Zedoarondiol: PTPN1 (biochemical pActivity 4.46); PTPN2 (biochemical pActivity 4.8)
Allura Red AC: PTPN1 (biochemical pActivity 4.48)
PHYTOL: PTPN1 (biochemical pActivity 4.49)
alpha-Tocopherol succinate: PTPN1 (biochemical pActivity 4.5); GSTO1 (biochemical pActivity 5.4)
DIOSGENIN: PTPN1 (biochemical pActivity 4.52)
ABYSSINONE V: PTPN1 (biochemical pActivity 4.53); PLA2G1B (cellular pActivity 5.22)
PD147990: PTPN1 (biochemical pActivity 4.54)
PD007339: PTPN1 (biochemical pActivity 4.58)
PD006588: PTPN1 (biochemical pActivity 4.58); PTPN2 (biochemical pActivity 4.36)
PD008096: PTPN1 (biochemical pActivity 4.6)
PD147989: PTPN1 (biochemical pActivity 4.61); NSD2 (biochemical pActivity 5.76)
(20S)-Protopanaxadiol: PTPN1 (biochemical pActivity 4.63); SOAT1 (biochemical pActivity 4.52)
PD004437: PTPN1 (biochemical pActivity 4.66)
ACETYL OLEANOLIC ACID: PTPN1 (biochemical pActivity 4.67)
PD197613: PTPN1 (biochemical pActivity 4.67)
PD004701: PTPN1 (biochemical pActivity 4.7)
ROTUNDIC ACID: PTPN1 (biochemical pActivity 4.7)
Kaurenoic acid: PTPN1 (biochemical pActivity 4.7); DHODH (cellular pActivity 4.5); HSD11B1 (cellular pActivity 6.45)
PD181147: PTPN1 (biochemical pActivity 4.71)
